Organism: Homo sapiens
Source: Harmonizome dataset Sanger Dependency Map Cancer Cell Line Proteomics
Set type: cell line
Association: gene-cell line associations by differential expression of genes across cell lines
Measurement: protein expression by mass spectrometry

Higher abundance (99):
FH, TAF12, DHRS4, LRRFIP2, DCXR, SPTLC1, ABAT, CMC2, NFIA, TXNDC12, TIMM44, C1orf35, RAB21, RDH14, USP9X, FAHD2A, ISCA2, SEC22B, SLC39A4, SDHB, CLDN1, L2HGDH, HNRNPD, ACAD9, PDLIM1,
HSPA2, TIMM10, TMX1, RAB11B, PADI3, ADAM10, SPTLC2, HEBP2, MED10, HAUS3, ITGA6, HSCB, AKAP17A, MAP7, MTX2, DNAJB11, KRT13, SYNJ2BP, APOL2, EDN3, CREG1, CISD1, DAAM1, GLTP, CMC1,
ALDH6A1, RAB7A, RCN2, LMO7, ATRX, ABHD10, EBAG9, STOM, C3, DIABLO, PLXNB2, PDIA6, VN1R110P, POGLUT1, STS, LCN2, CHCHD6, GLRX5, SCP2, APOOL, MAL2, ATP2A2, CORO2A, GCSH, IVD,
CYB5B, WARS2, ENDOD1, MYO1B, TACSTD2, MAP2, STX17, TTC27, SUMF1, PDP1, METTL14, LGALS8, MMAB, AGRN, NR4A2, ERP44, HTRA2, CPT2, RIPK1, TFAM, FAM162A, ZNF185, KRT4, ZBTB7B

Lower abundance (99):
- FAM20C (FAM20C golgi associated secretory pathway kinase)
- LOC100131795
- SDHAF2 (succinate dehydrogenase complex assembly factor 2)
- GINS2 (GINS complex subunit 2)
- IDI1 (isopentenyl-diphosphate delta isomerase 1)
- PIK3C3 (phosphatidylinositol 3-kinase catalytic subunit type 3)
- CLCN6 (Cl-/H+ antiporter 6)
- RANBP10 (RAN binding protein 10)
- HSF1 (heat shock transcription factor 1)
- ARHGEF7 (Rho guanine nucleotide exchange factor 7)
- CDCA7 (cell division cycle associated 7)
- PPIL3 (peptidylprolyl isomerase like 3)
- ADD1 (adducin 1)
- POLR3C (RNA polymerase III subunit C)
- WRAP53 (WD repeat containing antisense to TP53)
- TAF8 (TATA-box binding protein associated factor 8)
- LYPLA1 (lysophospholipase 1)
- ALKBH5 (alkB homolog 5, RNA demethylase)
- FADD (Fas associated via death domain)
- ARF5 (ARF GTPase 5)
- AMPD2 (adenosine monophosphate deaminase 2)
- RNASEH2C (ribonuclease H2 subunit C)
- ZWINT (ZW10 interacting kinetochore protein)
- CDC34 (cell division cycle 34, ubiquitin conjugating enzyme)
- SDCBP (syndecan binding protein)
- KIF16B (kinesin family member 16B)
- DOHH (deoxyhypusine hydroxylase)
- MT-ATP6 (mitochondrially encoded ATP synthase 6)
- MSN (moesin)
- ATG7 (autophagy related 7)
- RHEB (Ras homolog, mTORC1 binding)
- LAMA1 (laminin subunit alpha 1)
- RAP2C (RAP2C, member of RAS oncogene family)
- CHGB (chromogranin B)
- TAGLN (transgelin)
- ARFIP1 (ARF interacting protein 1)
- TRPC3 (transient receptor potential cation channel subfamily C member 3)
- LRRC37A5P (leucine rich repeat containing 37 member A5, pseudogene)
- MCTS1 (MCTS1 re-initiation and release factor)
- CTBP1 (C-terminal binding protein 1)
- CAPN5 (calpain 5)
- DCP1A (decapping mRNA 1A)
- PITPNA (phosphatidylinositol transfer protein alpha)
- PRMT1 (protein arginine methyltransferase 1)
- OSGEPL1 (O-sialoglycoprotein endopeptidase like 1)
- COG8 (component of oligomeric golgi complex 8)
- CNDP2 (carnosine dipeptidase 2)
- MED21 (mediator complex subunit 21)
- NELFCD (negative elongation factor complex member C/D)
- STK11IP (serine/threonine kinase 11 interacting protein)
- PRKACA (protein kinase cAMP-activated catalytic subunit alpha)
- SS18L1 (SS18L1 subunit of BAF chromatin remodeling complex)
- NCAPH2 (non-SMC condensin II complex subunit H2)
- TJP3 (tight junction protein 3)
- FNTA (farnesyltransferase, CAAX box, subunit alpha)
- AP3S2 (adaptor related protein complex 3 subunit sigma 2)
- PSMG2 (proteasome assembly chaperone 2)
- STAU2 (staufen double-stranded RNA binding protein 2)
- EIF2B1 (eukaryotic translation initiation factor 2B subunit alpha)
- ISLR2 (immunoglobulin superfamily containing leucine rich repeat 2)
- ZBTB10 (zinc finger and BTB domain containing 10)
- HYI (hydroxypyruvate isomerase (putative))
- RIC8A (RIC8 guanine nucleotide exchange factor A)
- MIR3910-2 (microRNA 3910-2)
- ARMC1 (armadillo repeat containing 1)
- ZKSCAN1 (zinc finger with KRAB and SCAN domains 1)
- STAM2 (signal transducing adaptor molecule 2)
- CDH2 (cadherin 2)
- PRIM2 (DNA primase subunit 2)
- C8orf33 (chromosome 8 open reading frame 33)
- SUGT1 (SGT1 assembly cochaperone of MIS12 kinetochore complex)
- VPS53 (VPS53 subunit of GARP complex)
- GYS1 (glycogen synthase 1)
- PTS (6-pyruvoyltetrahydropterin synthase)
- THOC2 (THO complex subunit 2)
- PKHD1 (PKHD1 ciliary IPT domain containing fibrocystin/polyductin)
- GTF2F2 (general transcription factor IIF subunit 2)
- COPS3 (COP9 signalosome subunit 3)
- NEDD4L (NEDD4 like E3 ubiquitin protein ligase)
- RIOK1 (RIO kinase 1)
- HMBS (hydroxymethylbilane synthase)
- SPRYD7 (SPRY domain containing 7)
- NUDT14 (nudix hydrolase 14)
- UBL5 (ubiquitin like 5)
- CFL2 (cofilin 2)
- PSME4 (proteasome activator subunit 4)
- SP3 (Sp3 transcription factor)
- RMDN1 (regulator of microtubule dynamics 1)
- RBM47 (RNA binding motif protein 47)
- UNK (unk zinc finger)
- PRKDC (protein kinase, DNA-activated, catalytic subunit)
- TRMT2B (tRNA methyltransferase 2B)
- ACTR1B (actin related protein 1B)
- DDX39A (DExD-box helicase 39A)
- KIN (Kin17 DNA and RNA binding protein)
- DPH2 (diphthamide biosynthesis 2)
- VPS25 (vacuolar protein sorting 25 homolog)
- LGALSL (galectin like)
- MRPL20 (mitochondrial ribosomal protein L20)

Gene list: DoTc2-4510
cell line derived from Cervical Carcinoma Tumour (Cell Model Passports, SIDM00864)
Link: https://cellmodelpassports.sanger.ac.uk/passports/SIDM00864
